Organism: Mus musculus (genes given as human orthologs)
Source: Harmonizome dataset MPO Gene-Phenotype Associations
Set type: phenotype
Association: gene-phenotype associations from phenotyping studies of knockout mice
Measurement: association by various assays depending on phenotype

Genes (1):
CFTR

Gene set: dilated brunner's glands
stretched or widened aperture of the luminal space of the branched acinotubular glands found in the submucosa of the duodenum located above the Sphincter of Oddi; their main function is to produce a mucus-rich alkaline secretion (containing bicarbonate) to protect the duodenum from the acidic content of chyme, provide an alkaline condition for the intestinal enzymes to be active (thus enabling absorption to take place), and lubricate the intestinal walls; they also secrete urogastrone, which inhibits parietal and chief cells of the stomach from secreting acid and their digestive enzymes (Mammalian Phenotype Ontology, MP_0012519)
Link: http://www.informatics.jax.org/searches/Phat.cgi?id=MP:0012519
